Organism: Homo sapiens
Source: Enrichr
Each entry lists genes read from a pathway figure of a published paper.

SMAD3, SMAD2, GREM1, CDH2, CDH1 (PMC6533679 F12)
SMAD3, SMAD2, GSK3B, ILK, RAC1, ATG7, MTOR, ATG5 (PMC6533683 F1)
ZEB1, ZEB2, ATG10, PTEN, ULK2, ULK1, ATG7, MTOR (PMC6533683 F3)
INSR, AKT1, AKT2, PTEN, PDK1, GET3, CAPS (PMC3697962 F2)
SMAD3, SMAD2, STAT3, PDE4A, ATG7, ATG5 (PMC6533683 F8)
SOCS3, POMC, STAT3, AGRP, FOXO1 (PMC6533856 F1)
APC, LRP6, ADAM12, LRP5, CCN4, TCF3, SOX11 (PMC6534064 F1)
SPRED1, IRS1, PTEN, IGF1, PDK1, RAF1 (PMC5094499 F1)
IDH1, PLOD1, IDH2, TET2, PLOD3, TET1, ME3, PLOD2 (PMC6534082 F1)
CRKL, ACE, RARS1, PARN, RARA, KMO (PMC5372268 F4)
DES, TG, PC, SMS-PS, KDSR, PCX, SMS (PMC6535773 F6)
RGS19, AR, B4GALT4, FAM216A, CRELD1, POMZP3 (PMC6536578 F10)
IL1B, IL16, TXNIP, NLRP3, OGT (PMC6536593 F5)
TH, HP, LTB, LTA, PGF (PMC6537107 F3)
IL20, EPO, IL21, TPO, IL27, JAK3, JAK1, JAK2 (PMC6537282 F1)
ASPM, ZNF70, ANXA3, SLC44A1, TMPRSS3, CENPA (PMC7568806 F5)
APP, LRP1, PCSK9, APOE, CD36 (PMC6538876 F1)
IL22, DUOX2, RIPK3, CCL20, IL22B, MLKL, RIPK1 (PMC6538961 F7)
EPHB1, EPHA2, EPHB2, EPHA1, EPHB4 (PMC2670002 F7)
LATS2, LATS1, MST1, TRADD, BAX, TRAF2, MOAP1 (PMC6539482 F3)
EGR1, PFKFB2, PDK1, SLC7A11, SIRT1 (PMC6539782 F1)
TBK1, IRF3, TRAF3, CGAS, TLR3 (PMC4548049 F2)
CCNA2, BCL2, CDK1, IGF1, FGF2, VEGFA (PMC6539991 F5)
MCM4, MCM5, MCM6, MCM7, MCM2, MCM3 (PMC4163376 F2)
TIA1, AGO2, MYC, CD47, DCP2 (PMC6540157 F1)
SELENBP2, SELENOP, GPX4, LRP8, SELENBP1 (PMC7892976 F2)
IRF1, TH, PRL, GCK, JAK2 (PMC6540205 F3)
CD86, APC, CD80, CD28, JAK3, MTOR (PMC6540260 F1)
BCR, RBL2, BAD, CD19, PTEN, TSC2, MTOR, MDM2 (PMC6540463 F3)
RHEB, PDPK1, DDIT4, PRLH, PTEN, TSC2, TSC1, RICTOR (PMC3065765 F3)
MYD88, TRAF6, IRF3, NOD1, NOD2, TLR5, TLR4, TLR3 (PMC3730813 F2)
TBK1, IRF5, IRF3, TREX1, NOD2, CGAS, TLR4, IFNAR2 (PMC6541752 F1)
NQO1, CAT, LPO, MMP9, MTOR (PMC6541953 F2)
FGF7, FOXA1, NFIB, YBX1, FGFR1, FGF10, FGF3, FGFR2 (PMC6542018 F1)
FOXA1, TF, TRF, GREB1, GATA3, ETV4 (PMC6542701 F2)
SOHLH2, KIT, RPS6KB1, SOHLH1, RARG, PDPK1, EIF4EBP1, RARA (PMC4641790 F8)
CFD, C5, THBD, CFI, CFH, TCN1, CFB, C3 (PMC6543964 F2)
PCNA, CREBBP, RAD21, CDK7, SMAD4, DBF4, CDK2, PRKDC (PMC6544937 F5)
SMAD3, SMAD2, SMAD5, SMAD4, SMAD1, SMAD7, TRIM33, SMAD6 (PMC4485443 F1)
C5, GCG, GC, C2, C3 (PMC6546959 F4)

Collection: PFOCR Pathways 2023
